# spinocerebellar ataxia with axonal neuropathy 1

Organism: Rattus norvegicus
Source: Alliance of Genome Resources disease annotations
Evidence codes: IEA electronic annotation

A nervous system disease characterized by autosomal recessive inheritance of spinocerebellar ataxia and peripheral neuropathy that has material basis in homozygosity for a mutation in the TDP1 gene on chromosome 14q32.11.

Associated genes (1):
- Tdp1 (tyrosyl-DNA phosphodiesterase 1): implicated via orthology, IEA based on TDP1 (Hsa), TDP1 (Sce), Tdp1 (Dme), Tdp1 (Mmu)

Identifier: DOID:0090115
Synonyms: autosomal recessive spinocerebellar ataxia with axonal neuropathy 1; SCAN1; spinocerebellar ataxia type 1 with axonal neuropathy; TDP1-RELATED CONDITION
Parent terms: is a Autosomal Recessive Spinocerebellar Ataxia with Axonal Neuropathy
